GO term: positive regulation of nitric oxide biosynthetic process
Species: Xenopus tropicalis
Database: Gene Ontology annotations
Description: Any process that activates or increases the frequency, rate or extent of the chemical reactions and pathways resulting in the formation of nitric oxide.
Identifier: GO:0045429
Synonyms: positive regulation of nitric oxide anabolism; positive regulation of nitric oxide biosynthesis; positive regulation of nitric oxide formation; positive regulation of nitric oxide synthesis; up regulation of nitric oxide biosynthetic process; up-regulation of nitric oxide biosynthetic process
Parent terms: is a positive regulation of biosynthetic process; is a regulation of nitric oxide biosynthetic process
Regulates: positively regulates nitric oxide biosynthetic process
Aspect: biological process
Evidence codes: IBA biological aspect of ancestor

Genes annotated directly (1):
- ddah1 (dimethylarginine dimethylaminohydrolase 1): involved in, IBA
